Compound: ZK-93423
Species: Homo sapiens
Database: DGIdb

Targets (4):
- MAPT (microtubule associated protein tau): DTC
- GABRB2 (gamma-aminobutyric acid type A receptor subunit beta2): TTD
- GABRA1 (gamma-aminobutyric acid type A receptor subunit alpha1): TTD
- GABRG2 (gamma-aminobutyric acid type A receptor subunit gamma2): TTD
